microRNA set: GO0060982 coronary artery morphogenesis
Species: Mus musculus
Database: miEAA, miRWalk GO mature

microRNAs (13):
mmu-miR-146a-5p, mmu-miR-150-5p, mmu-miR-16-5p, mmu-miR-182-5p, mmu-miR-1a-3p, mmu-miR-200a-3p, mmu-miR-20b-5p, mmu-miR-324-3p, mmu-miR-340-5p, mmu-miR-34a-5p, mmu-miR-363-3p, mmu-miR-9-5p, mmu-miR-93-5p
